# oxidoreductase activity, acting on paired donors, with incorporation or reduction of molecular oxygen, reduced flavin or flavoprotein as one donor, and incorporation of one atom of oxygen (GO:0016712)

Organism: Caenorhabditis elegans
Source: WormEnrichr library Coexpression Predicted GO Molecular Function 2018
Set type: genes predicted for the term from their co-expression with genes already linked to it

Genes (195):
abhd-5.1, abt-4, acl-12, acl-7, acox-1.4, acox-3, argn-1, asm-2, asp-3, asp-4, asp-5, asp-6, avr-15, B0252.1, B0303.11, bar-1, bcmo-2, best-15, best-21, best-24, best-5, C18B2.4, C26B9.5, C31H5.6, cat-4,
catp-1, catp-3, cdc-50.B, ceeh-1, ceeh-2, cest-1.1, cest-13, cest-26, cgt-2, clp-4, comt-3, comt-4, cpr-3, cpt-3, cpz-2, cri-2, ctl-2, ctsa-1.1, ctsa-1.2, ctsa-2, cyp-33C3, cyp-33C4, cyp-33C6, cyp-33C7, cyp-33C8,
cyp-33C9, cyp-33E1, cyp-33E2, cyp-33E3, cyp-34A2, cyp-34A5, cyp-34A7, cyp-34A8, cyp-34A9, cyp-35A1, cyp-35A2, cyp-35A3, cyp-35A4, cyp-35B1, cyp-35B2, cyp-35B3, cyp-35C1, D2030.2, dach-1, dhs-3, endu-1, exc-15, F09G2.1, F11F1.1, F19C7.2,
F22E12.1, F25E2.3, F35C8.5, F35F10.1, F47E1.2, F56F10.1, fard-1, fat-2, fat-3, fat-4, fat-5, fat-6, flr-1, fshr-1, ftn-1, fut-1, gba-1, gcp-2.1, gem-1, ges-1, glc-1, glna-1, glna-2, glt-1, gob-1,
hizr-1, hmit-1.3, inx-9, ipgm-1, ipla-2, itr-1, jun-1, K07E3.4, kcc-2, kgb-2, kin-16, klo-1, klp-4, let-23, lgc-32, lgmn-1, lin-18, lipl-4, lipl-5, mdl-1, msi-1, nex-3, nhr-8, nhx-4, nlp-40,
npr-28, osm-11, pbo-4, pck-2, pcp-1, pept-2, pept-3, pgp-11, pgp-3, pmt-1, pyk-2, R02F2.8, R07E3.1, R07E3.4, R08F11.1, R09F10.1, R11F4.1, scrm-1, sek-4, slc-9B.2, slcf-1, sma-10, smf-3, sod-4, spl-3,
spp-1, srp-6, srp-8, sulp-2, sulp-7, sulp-8, swt-1, swt-6, tbb-6, tbh-1, tdo-2, tps-1, tps-2, twk-1, twk-34, twk-5, ugt-14, ugt-2, ugt-21, ugt-22, ugt-24, ugt-25, ugt-27, ugt-41, ugt-54,
ugt-58, ugt-66, ugt-8, vem-1, vglu-3, vhp-1, Y105C5A.24, Y32F6A.5, Y40H7A.10, Y43C5A.3, Y47G6A.5, Y4C6B.2, Y51B9A.9, Y70G10A.3, Y7A5A.1, Y9C9A.16, zipt-2.1, ZK1290.5, ZK550.6, zmp-3
